Organism: Caenorhabditis elegans
Source: Gene Ontology annotations
Aspect: molecular function
Evidence codes: ISS sequence or structural similarity

Genes annotated directly (1):
- asic-2 (Degenerin-like protein asic-2): enables, ISS

GO term: pH-gated sodium channel activity
A gated channel activity that enables the transmembrane transfer of a sodium ion by a channel that opens in response to a change in pH.
Identifier: GO:0160125
Parent terms: is a ligand-gated sodium channel activity; is a pH-gated monoatomic ion channel activity
